RAF1
Homo sapiens, Harmonizome dataset PhosphoSitePlus Substrates of Kinases

Raf-1 proto-oncogene, serine/threonine kinase. This gene is the cellular homolog of viral raf gene (v-raf). The encoded protein is a MAP kinase kinase kinase (MAP3K), which functions downstream of the Ras family of membrane associated GTPases to which it binds directly. Once activated, the cellular RAF1 protein can phosphorylate to activate the dual specificity protein kinases MEK1 and MEK2, which in turn phosphorylate to activate the serine/threonine specific protein kinases, ERK1 and ERK2. Activated ERKs are pleiotropic effectors of cell physiology and play an important role in the control of gene expression involved in the cell division cycle, apoptosis, cell differentiation and cell migration. Mutations in this gene are associated with Noonan syndrome 5 and LEOPARD syndrome 2. [provided by RefSeq, Jul 2008] (NCBI Entrez Gene Database, 5894)

Link: http://www.ncbi.nlm.nih.gov/gene/5894
Set type: kinase
Association: substrate-kinase associations from low-throughput or high-throughput phosphoproteomics data
Measurement: association by data aggregation

Genes (7):
BAD, EEF1A2, KLF10, MAP2K1, MYC, PPP1R12A, RAF1
